SB-435495
Homo sapiens, Probes & Drugs

Targets (5):
- CYP1A2 (cytochrome P450 family 1 subfamily A member 2): biochemical pActivity 4.0
- CYP2C9 (cytochrome P450 family 2 subfamily C member 9): biochemical pActivity 4.0
- CYP2D6 (cytochrome P450 family 2 subfamily D member 6 (gene/pseudogene)): biochemical pActivity 4.43
- CYP3A4 (cytochrome P450 family 3 subfamily A member 4): biochemical pActivity 5.0
- PLA2G7 (phospholipase A2 group VII): biochemical pActivity 10.22
